Organism: Schizosaccharomyces pombe
Source: PomBase single-locus phenotype annotations

Genes whose perturbation gives this phenotype (1):
- fin1 (NIMA-like serine/threonine protein kinase Fin1): fin1delta (deletion, microscopy) PMID:25501814

Phenotype: decreased duration of protein localization to mitotic spindle pole body
A cell phenotype observed in the vegetative growth phase of the life cycle in which one or more proteins is localized to the mitotic spindle pole body for a shorter time than normal.
Identifier: FYPO:0007574
Synonyms: decreased duration of protein localisation to mitotic spindle pole body; decreased duration of protein localization to mitotic SPB; decreased duration of protein localization to spindle pole body during vegetative growth; reduced duration protein localization to mitotic spindle pole body
Parent terms: is a abnormal protein localization to mitotic spindle pole body
